# mRNA transport

Organism: Homo sapiens
Source: Harmonizome dataset GO Biological Process Annotations 2025
Set type: biological process
Association: gene-biological process associations from curated gene annotations
Measurement: association by literature curation

The directed movement of mRNA, messenger ribonucleic acid, into, out of or within a cell, or between cells, by means of some agent such as a transporter or pore. (Gene Ontology, GO_0051028)

Genes (60):
AGFG1 ALYREF ARC CASC3 CHTOP DDX19B DDX25 DDX39A DDX39B EIF4A3 EIF4E FMR1 FXR1 FXR2 FYTTD1 GLE1 HHEX HNRNPA2B1 KIF5C MAGOHB MCM3AP NCBP1 NCBP2 NCBP3 NUP107
NUP133 NUP160 NUP214 NUP85 NUP88 NXF1 NXF2 NXF3 NXT1 NXT2 PEG10 QKI RBM15B RBM8A RNASE7 SARNP SLBP SMG1 SMG5 SMG6 SMG7 SRSF3 THOC1 THOC2 THOC3
THOC5 THOC6 THOC7 TPR UPF1 UPF2 XPO1 YTHDC1 ZFP36 ZFP36L1

Link: http://amigo.geneontology.org/amigo/term/GO:0051028
